microRNA set: Highly expressed in Unrestricted somatic stem cell
Species: Mus musculus
Database: miEAA, Cellular miRNAome Highly expressed mature

microRNAs (12):
- mmu-let-7c-5p
- mmu-let-7f-5p
- mmu-let-7i-5p
- mmu-miR-100-5p
- mmu-miR-127-3p
- mmu-miR-143-3p
- mmu-miR-146a-5p
- mmu-miR-181a-5p
- mmu-miR-21a-5p
- mmu-miR-22-3p
- mmu-miR-26a-5p
- mmu-miR-27a-3p
